Organism: Xenopus laevis
Source: Gene Ontology annotations
Aspect: biological process
Evidence codes: IEA electronic annotation

Genes annotated directly (2):
- dbt.L (dihydrolipoamide branched chain transacylase E2 L homeolog): acts upstream of or within, IEA
- dbt.S (dihydrolipoamide branched chain transacylase E2 S homeolog): acts upstream of or within, IEA

GO term: branched-chain alpha-keto acid decarboxylation to branched-chain acyl-CoA
The chemical reactions and pathways resulting in the formation of a branched-chain acyl-CoA by the oxidative decarboxylation of a branched-chain alpha-keto acid derived from L-leucine, L-isoleucine or L-valine. This pathway comprises a series of three reactions carried out by a multisubunit complex called the 'branched-chain alpha-keto acid dehydrogenase complex', even though branched-chain alpha-keto acid dehydrogenase activity describes only one of those reactions. The combination of the three reactions can be summarized as: 3-methyl-2-oxobutanoate + coenzyme A + NAD+ -> branched-chain acyl-CoA + CO2 + NADH. Specific substrates include 3-methyl-2-oxobutanoate (a transamination product of L-valine), (S)-3-methyl-2-oxopentanoate (a transamination product of L-isoleucine) and 4-methyl-2-oxopentanoate (a transamination product of L-leucine), which generate the products 2-methylpropanoyl-CoA, 2-methylbutanoyl-CoA and 3-methylbutanoyl-CoA, respectively.
Identifier: GO:0120552
Synonyms: branched-chain 2-oxo acid dehydrogenase system; branched-chain alpha-keto acid dehydrogenase system
Parent terms: is a carboxylic acid metabolic process; is a fatty-acyl-CoA metabolic process; part of branched-chain amino acid catabolic process
